# cataract 5 multiple types

Organism: Homo sapiens
Source: Alliance of Genome Resources disease annotations
Evidence codes: IAGP association of genotype and phenotype; IEA electronic annotation

A cataract that has material basis in heterozygous mutation in the gene that encodes heat-shock transcription factor-4 (HSF4) on chromosome 16q22.

Associated genes (1):
- HSF4 (heat shock transcription factor 4): implicated, IAGP | implicated via orthology, IEA based on Hsf4 (Mmu)

Identifier: DOID:0110255
Synonyms: CAM; Cataract, Marner Type; CTM; CTRCT5; early onset cataract; HSF4-RELATED DISORDER
Parent terms: is a autosomal dominant disease; is a cataract
